# GATA3 (GATA binding protein 3) (part 1 of 8)

Organism: Homo sapiens
Source: UniBind robust binding sites
Method: ChIP-seq peaks with a well-placed motif match, within 1000 bases of a transcription start site; from most of the collection's experiments

Genes with a site, most supported first (19341):
PIK3CA, PIK3CA-DT, MIR759, CRIP1, HJV, ERRFI1, NEMF, RN7SL3, CYB5D1, NAA38, ENSG00000280046, WWP1-AS1, AF111167.1, LOC101929698, CRYZL1, ITSN1, ERAP2, AC063962.1, PTGR2, ENSG00000258653, GATA6-AS1, RNU6-813P, NBN, ENSG00000228044, NSUN6,
KLC2, LOC124902694, CDKL1, AL359397.1, ENSG00000177337, AC012307.1, SMARCA5, NEK1, MYORG, IVNS1ABP, ENSG00000273004, CACNB2, RASSF3-AS1, RASSF3, ZG16B, ENSG00000260239, RBBP4, TSLIG1, TUT1, ENSG00000255508, MALAT1, YLPM1, ADCK1, ORAI3, ZFPM1,
ENSG00000227036, FAM32A, ZNF737, AL008636.1, CPOX, ENSG00000225742, AC008966.2, PIK3R1, ATG4C, PRPF38B, ENSG00000290126, AP000777.1, CLPB, AP002815.1, AP003392.4, ENSG00000255760, RESF1, HCAR1, MPHOSPH9, MTRFR, KLHL28, TOGARAM1, INO80, AAGAB, IQCH,
SNORD118, JUP, MIR4736, GATA6, SCFD2, MAPK10, ELMOD2, BTBD9-AS1, DST, LATS1, LOC645967, TRIQK, EBP, ENSG00000286268, ALDH4A1, ARID1A, ENSG00000290006, AL512408.1, SMG7, SMG7-AS1, TTC13, LINC01132, ENSG00000278217, CYP27B1, AC089983.2,
BRAP, ACAD10, GCH1, VIPAS39, ENSG00000289992, DLG4, TNPO2, B3GNT8, CALM2, ENSG00000273269, DCTN1, PDCL3, RANBP2, ENSG00000228236, NIF3L1, PPIL3, PIKFYVE, CLDN5, NXPE3, LINC02026, H4C3, FOXP2, C8orf76, ADAR, ENSG00000203761,
FAM20B, LOC124900428, ARV1, LINC00856, NT5C2, WDR74, RNU2-2, KDM2A, AP005436.3, ENSG00000260992, IGHV4-80, THSD4, NR2F2-AS1, DRC4, JMJD6, METTL23, LOC100506235, MDH1, HECW2-AS1, FTCDNL1, AF129408.1, EXOG, JARID2-AS1, DSE, TSPYL4,
RAD23B, DHCR24, ENSG00000233203, AC096536.2, CLCC1, IGSF3, CD247, AL359962.3, TGFB2, ENSG00000232480, FAM107B, PSAP, PSTK, PSMA1, ENSG00000256206, WNT5B, MIR4472-2, COQ5, TMEM229B, ENSG00000259161, FAM174B, DHRS7B, PHOSPHO1, SCPEP1, SMAD7,
ICAM4-AS1, RSAD2, CMPK2, STK39, ENSG00000279205, RBM45, ZC3H15, ENSG00000233996, DSTN, CRKL, ENSG00000241592, VEPH1, CLNK, HMGB2, ENSG00000288728, PDE4D, RBM27, RBM27-POU4F3, Y_RNA, LOC105375170, AC124067.4, TRIB1, AGO2, ENSG00000280303, SLC45A4,
LINC00339, LINC01635, ENSG00000289694, GRHL3, RHBG, RHEX, SFXN3, KIAA1549L, SYTL2, EPS8, LIMA1, GALNT6, LINC02392, SLC25A3, AL121820.2, PLA2G4F, NR2F2, ENSG00000245694, AC084167.1, AC104984.3, ENSG00000265799, TRIM37, LOC124904039, SEC14L1, RPTOR,
ENSG00000289764, BSG, ENSG00000267751, ECSIT, SLC1A5, AC008622.2, ZNF444, HNF4A-AS1, ALAS1, SEMA5B, MBNL1-AS1, TXK, ENSG00000249755, ELOVL5, AC005013.1, ZNF736, DCTN6, DCTN6-DT, RNU6-559P, ZBTB43, STS, RNU5E-6P, PRCC, SDE2, ENSG00000289341,
B4GALNT3, CD9, ENSG00000256237, DERA, ENSG00000276058, SCAF11, ENSG00000289046, RNU4-2, LCP1, PPP2R5E, GGA2, ENSG00000279040, ENSG00000277511, ZSCAN30, ZNF271P, AC011815.1, PSMC4, AGBL5, AGBL5-AS1, PCYOX1, RNU2-63P, LOC105374852, DNPEP, RRBP1, ENSG00000236352,
TXNRD2, KLHDC7B, MBNL1, ABCC5-AS1, RHOH, ANKRD17, NUDT9, RFESD, ENSG00000280104, GRK6, HNRNPH1, ENSG00000290009, NUDT3, SGK1, FDFT1, AC069185.1, CSGALNACT1, SMARCA2, RIGI, ACOT7, KDM1A, TEX46, EFCAB14, AL158847.1, EFNA3,
METTL13, GLRX2, RNU6-1008P, RNA5SP18, SMYD3, LOC105376429, RHOBTB1, LINC00845, ENSG00000255427, P2RY6, SOX5, AC022509.4, TBX3, ENSG00000214900, ENSG00000288928, ZC3H14, AL121768.1, AC007220.2, ARL6IP1, ENSG00000260342, RBL2, MT2A, RFWD3, USP22, DBF4B,
VCF1, MTNAP1, TNRC6C, ENSG00000280365, GNA15-DT, ZNF419, ENSG00000268107, B3GNT2, EIF2AK3, CRYGEP, ENSG00000252096, TASP1, ENSG00000226580, ACAD9, GIMD1, ENSG00000288685, LOC646012, IQGAP2, PRRC1, SLC36A1, H4C4, LINC03002, PEX7, MTRF1L, HTR5A,
ZC2HC1A, ENSG00000286675, TRPS1, LOC124902229, GALNT12, STK40, SYDE2, ENSG00000267561, ACP6, EFNA4, EFNA4-EFNA3, USF1, ENSG00000289121, NAV1, SLC26A9, TFB2M, HNRNPF, ZBED5, ZBED5-AS1, ENSG00000256987, LOC124902923, LINC01619, ENSG00000258373, CCNB1IP1, PCK2,
NRL, BAZ1A, AKAP5, ENSG00000258740, HSP90AA1, WDR20, GDPGP1, CIB1, ENSG00000284626, ENSG00000257060, ENSG00000266527, ENSG00000248121, ENSG00000290395, ERLN, CIMIP6, EIF2AK3-DT, ACTR1B, H3P9, AC005104.1, OSER1-DT, GNB1L, RTL10, ENSG00000289960, PDGFB, LOC124905134,
RAD18, BTD, LRRFIP2, ATXN7, NAALADL2, LIN54, RNU6-733P, NAF1, TNPO1, HSD17B4, MARCHF3, CPEB4, UIMC1, AL021918.3, PRICKLE4, AL355297.2, MIR4466, SRPK2, ENSG00000226965, MIR1205, ENSG00000289906, LCNL1, RCAN3, ENSG00000223745, TMIGD3,
ADORA3, PDZK1, ASPM, ZNF281, SLC60A1, DTL, INTS7, DRC8, ENSG00000235410, LINC02652, HK1, ACTA2, LIPA, UEVLD, FTH1, ENSG00000279491, BSCL2, ENSG00000290057, AEBP2, STAT6, TSPAN8, LGR5, PSMD9, ENSG00000256950, AC069503.4,
ZNF26, RAB20, SCFD1, TP53BP1, MAP1A, VPS13C, ENSG00000259251, DAPK2, PKM, ENSG00000261235, RN7SKP190, MIR6779, G6PC3, EVPL, UBALD2, ENSG00000262001, CREB3L3, LOC124904642, CYP4F8, AC093072.1, SPHK2, RPL18, CD8A, HTR2B, EPB41L1,
OSER1, RNU6-919P, DOP1B, LHFPL7, CCR5, ENSG00000244153, ATP2C1, EIF2B5, ENSG00000272721, DCAF16, SRD5A3, ENSG00000288695, ANXA3, LRBA, C9, LNPEP, ATG12, AP3S1, XTBD1, ENSG00000250256, MIR1273C, ENSG00000196295, GARS1, RN7SL496P, VPS37A,
CNOT7, ENSG00000253483, MIR7705, OLFM1, ZNF81, AC232271.1, ARHGEF9, LOC128031833, LINC02800, ENSG00000232298, TAF12, TTLL7, FCRL3-AS1, AL355482.2, AC104461.1, ENSG00000272195, ENSG00000289994, SGPL1, ENSG00000289738, KAT6B, NR1H3, ACP2, GNG3, POLR2G, DLG2,
AMOTL1, DYNC2H1, ENSG00000289093, AC004803.1, POLR3B, AC069234.1, BATF, ENSG00000259286, AC099518.6, ENSG00000261759, ENSG00000279412, PAFAH1B1, ENSG00000271002, AC004448.1, FAM222B, KRTAP3-1, MARCHF10-AS1, CYTH1, THOC1, ENSG00000263884, MIR181D, MIR181C, UBA2, FFAR2, PPP1R15A,
FPR1, AC104794.4, MRPL50P1, ZC3H8, AC012442.1, LYPD6B, SP5, LINC01124, WIPF1, ARMC9, RNU6-107P, SPAG4, CEBPB-AS1, CBR3-AS1, TSPEAR, Z93930.2, LINC01315, ENSG00000228956, CLDND1, CLDND1-AS1, ACAD9-DT, RSRC1, SH3TC1, ENSG00000288073, UTP3,
SNHG8, SNORA24, ENSG00000178636, ENSG00000280059, SPCS3, ENSG00000289149, ENSG00000249494, PHACTR1, ENSG00000216364, BTN3A3, ZNF322, SRPK1, GSTA4, RN7SK, ZNF292, LOC124901355, CCM2, ENSG00000279005, GNAI1, ATP6V1F, CHPF2, SNAI2, ENSG00000288761, DNAJC5B, RNU6-1220P,
LOC124901966, SQLE-DT, MYC, SPINK4, CD99L2, PLA2G2C, UBXN10, AL360012.1, RNU11, TACSTD2, LOC101926907, DR1, TENT5C, TENT5C-DT, LOC124904613, ARHGEF11, ENSG00000279430, CACYBP, RGS16, GS1-204I12.4, ENSG00000232212, MDM4, MIR205HG, ENSG00000233021, ENSG00000285712,
TNPO1P1, AL157396.1, BTRC, LINC02620, ENSG00000289518, NUCB2, NADSYN1, NUMA1, LRRC51, LRTOMT, ENSG00000270868, HYOU1, SCNN1A, RERG, ENSG00000250166, C2CD5, LINC02408, TMTC3, CEP290, LOC124903074, ENSG00000257221, MED13L, ENSG00000256044, BRI3BP, EP400,
TPTE2-AS1, ENSG00000279025, OSGEP, APEX1, PSMC6, BMP4, HEATR4, SNW1, SLIRP-OT1, LOC105370777, PSMA4, CX3CL1, ENSG00000262810, PLXDC1, MIR6884, RNU6-450P, BRIP1, DCAF7, ENSG00000288894, ENSG00000125695, ELP2, SLC39A6, ZNF414, DNAJB1, TECR,
MIR639, RFXANK, BORCS8, SAE1, AC013472.2, QPCT, FBXO11, RGPD8, RNU4ATAC, ENSG00000265451, ENSG00000226273, TNS1, GMPPA, SLC24A3-AS1, RPN2, SALL4, EEF1A2, TOM1, AL008635.1, RASSF1, MITF, CEP97, MGLL, PI4K2B, LOC105377329,
BMPR1B, USP53, FAM151B, FAM151B-DT, LUCAT1, Metazoa_SRP, ENSG00000253852, ANXA6, AC008641.1, ENSG00000218976, TUBB, CD2AP, ENSG00000270761, LRRC1, TRAF3IP2, FYN, TPD52L1, ZC3H12D, TRGC1, IGFBP3, FIS1, AGAP3, INSIG1, INSIG1-DT, LINC02845,
ENSG00000250684, PVT1, CYRIB, LY6S-AS1, DGAT1, HAUS6, RNU6-1013P, AIF1L, ENSG00000289959, MIR548AM, LOC124903871, E2F2, GPN2, ATP5IF1, ENSG00000290123, GBP2, RBM15, RBM15-AS1, CD101-AS1, S100A10, RASAL2, ENSG00000228918, AL078645.1, MROH3P, ENSG00000223396,
PTPN7, RNU2-19P, LINC02817, ZEB1-AS1, ARHGAP12, ZNF485, CAP1P2, IFIT5, LGI1, RPS15AP29, FAR1, EHF, SNORA57, CSKMT, ENSG00000255432, C11orf98, POLA2, ENSG00000285816, AP000944.6, ENSG00000290061, AP001267.4, MGP, KRAS, CCDC91, AC022364.1,
AVIL, LINC02420, GLIPR1L1, AC121761.2, ENSG00000288102, ENSG00000225039, COG6, LINC00563, INTS6-AS1, AL355075.3, FITM1, SRP54, ENSG00000258704, FOXA1, TTC6, FKBP3, ENSG00000280073, DIO2, DIO2-AS1, RPAP1, ENSG00000259595, AC027088.2, SNUPN, PIGQ, NHLRC4,
GSE1, AC126696.1, C1QBP, MIR324, SYNRG, AC243585.2, ASB16-AS1, AKAP1, AKAP1-DT, PSMD12, MAP2K6, UNC13D, TIMP2, AC090206.1, BCL2, DPP9, EVI5L, ZNF823, MAP1S, ENSG00000259242, DHX34, ENSG00000288827, GRWD1, ZNF613, AC007881.2,
PLEKHB2, PKP4-AS1, MIR6888, CFLAR, ENSG00000279015, CBFA2T2, ZNF341, MROH8, SAMSN1, ZNRF3, NF2, ENSG00000288777, IL2RB, DDX17, ANKRD28, RASSF1-AS1, PROS1, ARL13B, LINC02044, AC093010.2, MBD4, IFT122, PPP2R3A, PXYLP1, TFRC,
NAA50P2, SENP5, ENSG00000289446, GSTCD, DAB2, ENSG00000289699, MAST4, ENSG00000229666, COX7C, SIL1, NDFIP1, NR3C1, H4C5, MYO6, TUBE1, FAM229B, PKIB, RPS6KA2, CLDN4, EFCAB10, HYAL4, ENSG00000288985, DLC1, STC1, MAK16,
SDCBP, HNF4G, LAPTM4B, ENSG00000253720, XPA, RPS6KA3, PRDM2, EYA3, MNMIP1, RNU5D-1, AL135960.1, ENSG00000230138, SRSF11, AL353771.1, DBT, DDX20, LOC101928718, HSD3B1, CHD1L, DPM3, FDPS, ATP1B1, RNPEP, BTG2, RNU5A-8P,
CCSAP, LNCATV, AL392083.1, ENSG00000289920, AL133387.1, RN7SL749P, EDRF1, EDRF1-DT, AL158835.2, PPFIBP2, PAMR1, AP000769.2, B4GAT1, B4GAT1-DT, SLN, PTMS, ARHGDIB, RNU6-1069P, LINC01779, LRRK2, TMEM106C, ENSG00000279840, ENSG00000257649, PCBP2, GIHCG,
MRPL42, ENSG00000257847, CHPT1, WASHC4, RPS20P31, AC135388.1, RPS4XP16, HIF1A, PALS1, RDH11, IFT43, OIP5-AS1, CTSH, ENSG00000258754, HMOX2, NMRAL1, RN7SL381P, BANP, PRPSAP2, ENSG00000289213, LOC101927253, MSI2, SRSF1, ENSG00000266086, ENSG00000279069,
TGIF1, VAPA, AC006238.1, NOL4, AC104985.1, ENSG00000280406, SLC14A1, ENSG00000264340, HMG20B, EPOR, DCAF15, CYP4F11, TMEM161A, SNRNP70, SEPTIN7P8, ZNF552, NCOA1, GPD2, AC096589.1, WDR75, ENSG00000288866, CCDC150, HM13-AS1, SLC12A5, ENSG00000289895,
AURKA, CSTF1, TFF1, SDF2L1, PLA2G6, ENSG00000197182, LOC105377205, LOC124906209, THOC7, GRAMD1C, DNAJC13, ENSG00000214289, IFT80, SMC4, AC073288.2, SEPSECS, ENSG00000281501, G3BP2, TUBAP10, AC097372.1, C4orf46, ETFDH, AC026780.1, PJA2, SMAD5,
ENSG00000274934, ENSG00000275646, ENSG00000277524, NPY6R, PSD2-AS1, SH3RF2, ATP6V0E1, LOC105374971, H4C8, ENSG00000289447, POU5F1, TNF, ILRUN, RPL10A, ENSG00000231150, LINC01276, PGC, ENSG00000262803, KDELR2, ENSG00000253552, SRI, ENSG00000234001, AASS, ENSG00000234418, ENSG00000274500,
ENSG00000278055, ENSG00000287959, KCNB2, WWP1, LOC105375635, SLEAR, ENSG00000287287, AL133410.1, ENSG00000289123, ZMAT1, SZRD1, DDOST, UBXN11, GMEB1, GRIK3, PABPC4, ENSG00000283445, RPL21P26, DPYD-AS1, ANXA9, AL450992.1, ILF2, PBX1, LOC124904471, DDX59-AS1,
PPP1R12B, PLEKHA6, LBR, ENSG00000275406, LINC02971, RNU6-999P, DDX20P1, MEIG1, DEPP1, AC067751.1, MRPL35P2, AL157893.2, FAS, ENSG00000275693, IFIT3, PAWRP1, LOC112268065, AP2A2, SLC25A45, RHOD, ENSG00000288789, REXO2, CBL, LOC374443, ENSG00000255958,
PIK3C2G, FGD4, MAP3K12, TARBP2, LINC02823, APPL2, ACACB, GPN3, FAM216A, ENSG00000257624, PRKAB1, ENSG00000279087, TSC22D1, ENSG00000225727, RNY3P2, CAB39L, AL121790.2, LINC01629, SNORD114-1, ENSG00000225746, SLC12A6, ENSG00000175779, HERC1, RNU5B-1, STRA6,
COX5A, ETFA, ENSG00000272888, ENSG00000140650, TMEM186, COQ7, COQ7-DT, RNY1P10, TGFB1I1, AC020978.4, AC129492.2, PSMD3, LINC00910, ENSG00000288909, HEXIM1, AC142472.1, ENSG00000262879, AC005920.1, AC005920.3, RNF43, CBX3P2, ZNF415P1, PTPN2, AC011731.1, BST2,
BISPR, COPE, DDX49, FFAR1, SIPA1L3, EID2, AC243960.3, ENSG00000289298, BCL3, ENSG00000278999, ENSG00000269388, LINC01530, ZNF320, AC010327.5, AC010327.7, RASGRP3, LINC01819, RAB6C-AS1, ENSG00000232238, CACNB4, GRB14, ENSG00000233766, MPP4, CTDSP1, FAM124B,
AL049594.1, ABALON, BCL2L1, EIF2S2, PROCR, ENSG00000287886, MIR4756, NIPSNAP1, PIK3IP1, ENSG00000228839, MIR563, RPL15, NKIRAS1, RARB, C3orf86P, IL17RD, ABHD6, PTPRG, MAGI1, ENSG00000243635, PLSCR4, AC131211.1, ZCCHC10P1, AC092953.2, LOC102724877,
ENSG00000249673, CRACD, ENSG00000289379, METAP1, PABPC4L, TRIML2, PART1, ENSG00000273701, ENSG00000275634, HMGCR, AC009126.1, CAMK4, TNFAIP8, IL9, PFDN1, JAKMIP2, LARP1, ERVFRD-1, NT5E, ESR1, BBS9, RPL7P30, CBLL1, CBLL1-AS1, ASZ1,
RNU6-1272P, ENSG00000248538, BNIP3L, AC016813.1, SGK3, ENSG00000250929, HAS2-AS1, PCAT2, CASC11, ZNF169, ZBTB6, ENSG00000289933, KLHL15, PQBP1, TIMM17B, ENSG00000288597, RNF128, PHF6, MTOR, RNU1-2, PAFAH2, ENSG00000237329, PPT1, ENSG00000237352, SLC44A3-AS1,
AL589990.1, GPSM2, ENSG00000228453, ZBTB7B, LMNA, VAMP4, B3GALT2, ELF3, AL390835.1, LINC02676, ITGA8, CREM, ENSG00000213025, ENSG00000237139, BMPR1A, AC067750.1, IFIT1, TCF7L2, PTDSS2, WEE1, AMPD3, BTBD10, MADD-AS1, CELF1, RN7SKP192,
SCGB1D4, PLAAT5, NEAT1, ALDH3B2, ENSG00000260877, BIRC3, SC5D, ERC1, INTS13, FAR2-AS1, ENSG00000256372, AC004241.4, KRT89P, SCAT2, AC009522.1, PPP1CC, DYNLL1, NRAV, LOC124903037, LOC105370122, AL353660.1, ANG, ENSG00000259003, ENSG00000259054, ACIN1,
SLC7A8, ENSG00000258711, DDHD1, DDHD1-DT, ACTN1, SLC39A9, JDP2, AC007686.2, TTC8, SLC30A4, ENSG00000179362, MESP2, GCAWKR, USP7, ZNF48, MIR3935, CTCF, LOC100505942, GEMIN4, SHBG, GOSR1, PNMT, MRPL27, EME1, ANKRD40,
MIR4729, ENSG00000228007, SNRPD1, GAREM1, LOC112268208, ENSG00000252408, ZNF442, HACL2, CLEC4OP, ZNF566, ZNF566-AS1, SIRT2, NFKBIB, CCDC97, LOC105372401, ENSG00000213904, PPP2R1A, OSCAR, KMT5C, AC020922.4, SH3YL1, ENSG00000236790, AC082651.4, AC010883.1, WDPCP,
ENSG00000288960, BUB1, LOC105373554, ACVR2A, ENSG00000234272, CSRNP3, ENSG00000234663, HSPD1, AC079354.3, AC108066.1, TMX4, ENSG00000229766, AL034550.1, ZHX3, PISD, LOC124905119, MRTFA, ACO2, TBC1D22A, VIPR1, ENSG00000242741, EPHA3, PRR23E, ENSG00000250129, PLS1,
AC093001.2, MME, MECOM, SNORA63, SNORA81, SNORA4, MIR1248, OPA1, EEF1A1P23, LINC02028, ATP13A3, RFC1, CXCL2, ENSG00000289241, ABCG2, ENSG00000248161, NFKB1, HPGD, ENSG00000251584, CDH10, SUB1, IL6ST, IL6ST-DT, S100Z, TMEM161B,
TMEM161B-DT, ENSG00000250362, GIN1, PPIP5K2, ENSG00000271849, ENSG00000249689, AC008676.1, CPLX2, TMEM14B, TMEM14B-DT, ENSG00000272162, EDN1, NUP153, USP49, ADGRF4, RIMS1, CDC50A, HBS1L, LOC124901405, ENSG00000232618, PLAGL1, SASH1, AL049612.1, CPVL, CHN2,
H2AZ2, CLDN12, ENSG00000273299, ENSG00000278388, GPR85, AC073323.1, MKRN1, TRBV13, AC245427.2, ENSG00000270255, PTK2B, ENSG00000253233, ZMAT4, RRS1, RRS1-DT, DECR1, TSPYL5, EBAG9, SACK1A, ENSG00000253258, FOCAD, RNA5SP281, AL583839.1, RBM18, MRRF,
ENG, MIGA2, NTNG2, GRPR, CTPS2, RAB9B, ENSG00000228450, HPRT1, HES5, ENSG00000232848, RSRP1, AL031432.3, CD52, RN7SL371P, CTPS1, EPS15-AS1, MROH7, MROH7-TTC4, PDE4B, RPF1, C1orf162, RNVU1-6, ENSG00000233396, AC239799.2, RPRD2,
MINDY1, SHC1, CKS1B, ENSG00000287040, KCNJ10, SPATA46, TIPRL, RGL1, ENSG00000228288, AC098934.4, NEK2-DT, KCNK2, CHRM3-AS2, KIAA1217, PARD3, ZFAND4, HMGB1P50, AC022537.1, DKK1, PRKG1-AS1, IPMK, DNAJB12, AL391421.1, CEP55, PWWP2B,
AC006299.1, ENSG00000284969, CD59, NAT10, LRRC4C, ENSG00000255007, ARFGAP2, UQCC3, BAD, GPR137, ENSG00000239559, KDM4D, ENSG00000245552, AP000942.2, CASP4, RAD52, AC022367.1, AC009511.2, CAPRIN2, LINC00941, AC010198.1, SLC11A2, CBX5, AC078777.1, KCNMB4,
PTPRB, PRKAB1-AS1, P2RX7, TNFRSF19, C1QTNF9, LINC00365, STARD13, TOX4, RAB2B, MRPL52, ENSG00000270713, ENSG00000286099, RPL36AL, MGAT2, ENSG00000282885, ATL1, L3HYPDH, AC004828.1, ENSG00000258829, ENSG00000259720, TEX9, PDCD7, AC090181.2, AC090260.1, POLG,
POLG-DT, ENSG00000289200, LOC105370987, ARRDC4, RMI2, LOC105371083, IQCK, POLR3E, QPRT, ZFHX3, ENSG00000260443, AC134312.6, ELAC2, EVPLL, EPN2-AS1, PIGS, ENSG00000265168, TAOK1, AC068025.1, MIR4523, AC005562.1, STAT3, AC015813.1, AC005828.5, AC125421.2,
COLEC12, LOC105371956, ZNF397, PRR36, FBXL12, ZNF14, DMKN, CEACAMP10, ZNF766, AC012456.2, RNA5SP89, CEBPZ, CYP1B1-AS1, ATL2, RNU7-96P, AC108058.1, ENSG00000235491, IWS1, WDR33, CASP10, INHA, OBSL1, FKBP1A, MIR6869, RNF24,
MYH7B, GSS, AL137078.2, RNF114, AL133232.1, ENSG00000228340, MRGBP, ETS2, ENSG00000184012, ENSG00000289322, NDUFV3, SSR4P1, MIR648, DRG1, MIR3909, MIR6069, TOB2, ENSG00000289841, ENSG00000275981, SSUH2, TADA3, ARPC4, ENSG00000228242, ENSG00000290044, ACVR2B,
SS18L2, SEC22C, ENSG00000289558, UBA5, BFSP2-AS1, COPB2, COPB2-DT, ENSG00000289451, MMACHCP1, ENSG00000226779, LINC00578, LINC02015, AC007953.1, LOC124906348, THPO, CHRD, ENSG00000289500, FAM43A, AC110790.1, AC095057.2, RBM47, RNA5SP160, AASDH, ENSG00000269921, TMPRSS11F,
SHROOM3, AC112253.1, UBE2D3, COL25A1, COL25A1-DT, RPF2P2, SLC7A11, MAML3, HHIP-AS1, TRIM2, GALNT7-DT, SLED1, SORBS2, ANKRD55-AS1, SREK1, AC025442.1, ENSG00000249085, CCNH, ENSG00000285190, LINC02863, ENSG00000230612, CATSPER3, AC106791.2, ENSG00000287067, ENSG00000250346,
KIAA1191, ENSG00000272269, CMAHP, LOC101928743, ZNF165, SAYSD1, CRISP1, TMEM30A-DT, SLC60A2, SLC60A2-DT, ECHDC1, STXBP5-AS1, AC073957.1, CREB5, LINC03013, DDC-AS1, CYP51A1, PPP1R9A, ZNF789, ENSG00000243193, AC004492.1, ENSG00000223646, ENSG00000224897, AC009365.4, SLC7A2,
AC013701.2, AC105150.1, MTFR1, ENSG00000253237, COL14A1, MIR1207, LINC01235, TMC1, ENSG00000270954, ENSG00000213711, AL590705.1, POLE3, C9orf43, RABEPK, ENSG00000272679, ENSG00000289245, TMEM31, PABIR3, RNU5E-4P, ENSG00000285794, AL136115.1, ENSG00000287587, FOXJ3, ZSWIM5, ENSG00000291138,
CPT2, MRPL37, CYB5R5, AL592431.1, ADGRL2, LOC124904580, EXTL2, SLC30A7, AC104506.1, NHLH2, VTCN1, AC245014.1, NUDT17, ATF6, ATF6-DT, RGS4, POGK, PRDX6-AS1, GAS5, RGS2-AS1, RNU6-89P, NEK2, DEGS1, DNAH14, AL670729.2,
AL645465.1, IDI2, AC022535.3, RN7SKP220, SRGN, AGAP11, BMS1P3, ENSG00000272508, ANKRD1, ZDHHC16, EXOSC1, SMC3, CACUL1, BUB3, ENSG00000255207, ENSG00000254708, TIMM10, LBHD1, CAPN1, CAPN1-AS1, FGF3, ENSG00000248903, LOC105369376, RAB30, BIRC2,
ENSG00000288833, GRAMD1B, VWA5A, ARHGAP32, RN7SL778P, TIGAR, TAS2R13, RPLP2P4, PCED1B-AS1, VDR, AC121338.2, ENSG00000257830, OR6C4, CD63, SARNP, ATP5F1B, ENSG00000256083, ENSG00000257497, RPL6P25, ENSG00000286220, ENSG00000290863, SH2B3, MAPKAPK5, MAPKAPK5-AS1, ENSG00000292259,
ACADS, OGFOD2, ABCB9, ZNF268, ENSG00000230022, ZC3H13, CPB2-AS1, PCDH17, RNU6-864P, AL139317.3, SAMD4A, TIMM9, KIAA0586, JKAMP, DHRS7, ENSG00000289290, ENSG00000289208, RAD51B, TTLL5, ERG28, AF111169.1, AHSA1, SNORA11B, AL135818.2, AL356017.1,
SNORD114-2, LINC01852, CCDC9B, GALK2, TIPE3, OAZ2, ENSG00000245750, AC048383.1, UACA, SEPTIN12, SMIM22, AC010333.3, LOC100420066, ZNF19, ENSG00000262140, ENSG00000261471, SLC7A5, AC135782.3, ENSG00000244283, ENSG00000262990, MYH10, CDK12, LOC105371773, KRT10-AS1, PTGES3L-AARSD1,
RUNDC1, PTGES3L, FAM117A, ENSG00000290039, SEPTIN9, LINC01979, CABLES1, AC017100.1, ATP5F1A, NEDD4L, UBL5, AC011461.1, MRPL34, ACTN4, HNRNPL, SYMPK, IGFL4, LOC124904731, SULT2A1, RPS11, AKT1S1, ENSG00000290023, LOC100505774, RPS27A, CLHC1,
VRK2, XPO1, ENSG00000288932, EVA1A-AS, NCAPH, ENSG00000226034, LIMS1-AS1, IL1RN, DDX18, TMEM177, AC012508.1, AC012508.2, ENSG00000289374, HNMT, AC079790.1, AC008063.2, SP3, AGPS-DT, AC093639.2, ASNSD1, ASDURF, ENSG00000286165, CRYGC, LINC01963, ENSG00000280323,
AC097713.3, NRSN2-AS1, SLC23A2, DYNLRB1, BLCAP, ZMYND8, GNAS, CDH26, AP001596.1, RPSAP64, SNORA62, BCL2L13, MIAT, ENSG00000226912, RPL36P17, AZI2, ZCWPW2, VILL, VPS26BP1, ACTR8, GABRR3, AC078828.1, GSK3B-DT, CNBP, LOC105374101,
ENSG00000288585, HLTF, HLTF-AS1, IQCJ-SCHIP1, ENSG00000241636, TNFSF10, RPL29P34, PEX5L, ENSG00000226859, HES1, AC117469.1, AC069213.1, CLOCK, SRP72, ENSG00000289393, ENSG00000286664, MRPL1, PDLIM5, CISD2, LOC105377366, ENSG00000287226, CLCN3, ING2-DT, LINC01093, CFAP90,
MIR4637, ENSG00000272086, AC010280.1, AC093523.1, MCCC2, CMYA5, POLR3G, MBLAC2, CCDC112, PPIC, HINT1, ZCCHC10, ENSG00000287054, ZBED8, CCNG1, ENSG00000254186, WWC1, BOD1, TFAP2A-AS2, CARMIL1, ENSG00000291338, H2BC9, H3C9P, SNRPC, PI16,
ENSG00000204110, BMP5, MTO1, CYB5R4, SNORD50B, PNRC1, PNRC1-DT, Z95118.2, RNU6-253P, SLC2A12, SHPRH, ENSG00000289851, ARID1B, ENSG00000244167, RPA3, AC011891.2, ARL4A, HUS1, RABGEF1P1, ENSG00000105793, ENSG00000280440, ENSG00000231170, CYP3A43, NAPEPLD, AC011005.4,
ATP6V0A4, TRBV30, ENSG00000289938, RNY1, GHET1, AC099552.5, AGPAT5, AC124069.1, AC103843.1, ZBTB10, PIP4P2, MTDH, AP001330.1, AP001208.1, ENSG00000250115, ZNF16, AL135786.2, CCDC171, C9orf72, DNAJA1, C9orf40, ENSG00000203321, AL161447.2, FAM120AOS, CTNNAL1,
DENND1A, AL356309.2, GEMIN8, ENSG00000235685, IQSEC2, ENSG00000233661, RAB40A, WDR44, ARHGEF6, RNU1-1, CNKSR1, NR0B2, FAM151A, ROR1-AS1, SLC35D1, ZRANB2-DT, ZNF326, RTCA, ENSG00000224616, CDC14A, AL356488.2, SCARNA2, AHCYL1, LRIF1, MTMR11,
MCL1, LOC107985203, MIR554, HAX1, PEAR1, SCYL3, GORAB-AS1, SUCO, PRDX6, CENPL, MR1, GLUL, ENSG00000290127, ADIPOR1, LINC01353, AL592114.3, UTP25, ENSG00000223375, ENSG00000227925, AL929091.1, NVL, SRP9, PARP1, AL157385.2, ABI1,
ENSG00000282996, ZEB1, ZWINT, LOC124902546, ZCCHC24, ENSG00000235150, PPP1R3C, DNMBP, CYP2C23P, ENSG00000203497, ZDHHC6, VTI1A, HABP2, PNLIPRP1, BAG3, INPP5F, RPS13, ENSG00000254906, AL035078.3, ENSG00000241228, ALKBH3, ENSG00000246250, PRG2, OOSP3, TMEM109,
TMEM109-DT, ZBTB3, SNORD25, SNORD27, SNORD26, SYVN1, SART1, BBS1, DHCR7-DT, KRTAP5-14P, ENSG00000238048, AP002761.2, DCUN1D5, C11orf87, BUD13, FXYD2, ARCN1, DPAGT1, ENSG00000254892, SNORD14E, SNORD14D, HSPA8, AP000926.2, OR10G7, RPUSD4,
SIRAL1, PRDM10, PRDM10-DT, LOC105369728, ENSG00000291107, CREBL2, H4C16, ALG10, HDAC7, PFKM, WNT10B, TUBA1B, ENSG00000258017, LARP4, KRT7, ORMDL2, OS9, TSFM, GNS, ENSG00000251301, ANO4, HSP90B1, TTC41P, RASAL1, DDX54,
RITA1, HMGB1, PRDX3P3, ELF1, DLEU2, ENSG00000289878, ENSG00000229152, RNASE4, RN7SL2, AL627171.1, ERO1A, SRSF5, AC004817.3, RGS6, MIR543, AC009268.3, KATNBL1, GOLGA8A, PATL2, TRIM69, AC092079.2, ZNF609, PIF1, DENND4A, SMAD3,
CYP1A1, COMMD4, ISG20, VPS33B, VPS33B-DT, AC068831.6, ENSG00000284946, ENSG00000289066, ST8SIA2, TPSP2, AL133297.1, LOC105371046, LOC101929566, ALG1, ZC3H7A, PDXDC1, CD2BP2, ENSG00000260219, ZNF771, ENSG00000260678, ZNF668, AC074050.2, CLUHP3, ABCC11, CHD9,
CDH5, AC009054.2, ENSG00000289067, ENSG00000260420, HIC1, TM4SF5, EIF5A, AC118755.1, PMP22, FLCN, ENSG00000264187, AC055811.3, AC061975.8, AC104564.5, AC127024.5, NF1, TMEM101, KAT7, AC015845.2, LOC124904154, AC005901.1, ICAM2, ENSG00000290457, AC006947.1, ENSG00000185168,
ENSG00000279692, PCYT2, MIR3929, HDHD2, CFAP53, ME2, ELAC1, ENSG00000267699, CCDC68, TCF4, CD226, ENSG00000288906, ZNF44, PALM3, BRD4, ATP13A1, KCTD15, ZNF181, AC020910.5, ZNF529, ZNF529-AS1, PIH1D1, TBC1D17, ZNF582, ZNF582-DT,
ZNF837, SMC6, GEN1, LOC105374378, MRPL33, CYP1B1, ENSG00000228481, ENSG00000239995, MGAT4A, NPHP1, ENSG00000230562, TBR1, OSGEPL1, OSGEPL1-AS1, HECW2, PGAP1, ENSG00000225216, MIR1302-4, IKZF2, ENSG00000289157, SCARNA6, PCNA, AL121583.1, ENSG00000286311, AL035420.1,
AL391095.3, MIR3646, ENSG00000237423, LINC01270, FNDC11, TPD52L2, ENSG00000290226, MIR99AHG, LOC124900469, SH3BGR, UMODL1, AP001628.2, AP001053.1, ADARB1, PEX26, AC016027.1, ENSG00000288683, ENSG00000211683, ENSG00000231467, ARPC4-TTLL3, ENSG00000214286, KLHL25P1, CSPG5, MAGI1-IT1, SLC25A26,
LINC00870, ENSG00000242911, ENSG00000184220, LINC01215, AC026341.1, LOC124909412, IGSF11, BTNL12P, C3orf36, AC117383.1, MINDY4B, GMPS, AC084036.1, PEX5L-AS2, ABCC5, ENSG00000289385, RUBCN, ADD1, STIM2, STIM2-AS1, AC016687.2, GUF1, CHIC2, ENSG00000287534, SRD5A3-AS1,
RNU6-197P, CXCL9, GPRIN3, CLDN22, AC084871.1, ENSG00000287486, MED10, ENSG00000287031, LINC02221, RNA5SP179, CDH18, TARS1, ENSG00000249572, AC008391.1, ZNF366, RNU6-658P, RGMB, DMXL1, ENSG00000279370, RAPGEF6, CDC25C, PCDHAC1, CSF1R, SYNPO, ITK,
GABRP, AC008663.1, CANX, AL033381.1, RREB1, SSR1, BLOC1S5, BLOC1S5-TXNDC5, GFOD1, RNA5SP204, ENSG00000225832, ENSG00000283064, H2BC12, H2AC12, ENSG00000225173, OR2H2, NFKBIL1, ATP6V1G2, LOC124900228, PNPLA1, ENSG00000219222, MAD2L1BP, GTPBP2, ENSG00000219163, RRAGD,
CCNC, BEND3, LINC02518, HSF2, EPB41L2, LOC100421775, LOC124901407, TNFAIP3, REPS1, MAP3K4, ETV1, LOC730338, AC004870.4, AUTS2, ENSG00000289042, BUD23, DNAJC30, GTF2I, AC003991.1, CYP3A5, LOC105375448, AC002465.2, SND1, CALU, PPP1R3B,
ENSG00000280453, CLU, DUSP4, ENSG00000287301, RNU6-1300P, RNA5SP272, OTUD6B, OTUD6B-AS1, NDUFAF6, ANGPT1, LOC124902005, ENSG00000281641, ENSG00000253819, ENSG00000278324, RPL12P25, RCL1, ADAMTSL1, NOL6, STOML2, AL512604.3, EBLN3P, MIR3153, ENSG00000224001, TEX10, TMEM38B,
AL359636.1, AL359636.2, DPM2, PTPA, TUBB4B, MID1, RNU6-800P, TMSB4X, IGBP1, OGT, FTX, BTK, RPL36A, RPL36A-HNRNPH2, ARMCX5, ARMCX5-GPRASP2, FHL1, RERE, KAZN, TMEM51-AS1, CAPZB, RPS6KA1, PHACTR4, MIR4420, MACF1,
CCDC30, NSUN4, TMEM59, JUN, ITGB3BP, EFCAB7, RPL7P10, PRKACB, ENSG00000233235, BCAR3, ENSG00000226952, AL360270.3, RNVU1-14, AC245014.3, TXNIP, RNVU1-21, MIR5087, PDE4DIP, ANP32E, TARS2, ARNT, TDRKH, S100A16, RUSC1, IFI16,
DEDD, MIR4654, FMO9P, RABGAP1L, SOAT1, HMCN1, AL691515.2, BRINP3, BRINP3-DT, LINC00862, PIK3C2B, IL20, MIR3122, PTPN14, ESRRG, LINC02639, TASOR2, ENSG00000240180, LOC105376387, AC025946.1, NUDT5, MCM10, MIR4675, PIP4K2A, ENSG00000277563,
MPP7, ENSG00000217094, EPC1, AL138760.1, TFAM, ENSG00000289834, ENSG00000228065, PPA1, DNAJC9, DNAJC9-AS1, ENSG00000277981, RPS24, TSPAN14, EXOC6, PYROXD2, OLMALINC, ENSG00000289301, HPS6, RPL7P35, ABLIM1, AL513324.1, PRDX3, AC127526.5, TRIM5, ZNF215,
LINC02545, BDNF, QSER1, ENSG00000289526, AC090692.3, LOC101928894, ENSG00000243802, MIR4487, CTNND1, OR10Y1P, AP003064.2, MTA2, GANAB, INTS5, ENSG00000289259, POLD4, AP003419.2, PPP6R3, ENSG00000256098, ENSG00000255507, PCF11, ENSG00000255469, SLC35F2, RAB39A, HMBS
